Curated Gene Ontology annotations of one organism
Evidence codes: ISS sequence or structural similarity

mitochondrial inner membrane (cellular component, GO:0005743)
- mt-cyb (Cytochrome b): located in, ISS

Organism: Hypselecara temporalis
